Organism: Mus musculus
Source: Enrichr library Allen Brain Atlas 10x scRNA 2021
Set type: marker genes of a cell type
Resource: https://portal.brain-map.org/

Up-regulated or higher (29):
- Adcyap1r1 (adenylate cyclase activating polypeptide 1 receptor 1)
- Anks1 (ankyrin repeat and SAM domain containing 1)
- Arl5a (ADP-ribosylation factor-like 5A)
- Bcl9 (B cell CLL/lymphoma 9)
- Ccdc138 (coiled-coil domain containing 138)
- Cdh4 (cadherin 4)
- Cpne5 (copine V)
- Ctxn2 (cortexin 2)
- Daam1 (dishevelled associated activator of morphogenesis 1)
- Fam3c (FAM3 metabolism regulating signaling molecule C)
- Fchsd2 (FCH and double SH3 domains 2)
- Gm1604a (predicted gene 1604A)
- Gm16083 (predicted gene 16083)
- Gm17276 (predicted gene, 17276)
- Gnai2 (G protein subunit alpha i2)
- Gsdme (gasdermin E)
- Hdac4 (histone deacetylase 4)
- Il34 (interleukin 34)
- Laptm4b (lysosomal-associated protein transmembrane 4B)
- Lurap1l (leucine rich adaptor protein 1-like)
- Mcc (mutated in colorectal cancers)
- Pcdh11x (protocadherin 11 X-linked)
- Pygo1 (pygopus 1)
- Slc9a6 (solute carrier family 9 (sodium/hydrogen exchanger), member 6)
- Slitrk3 (SLIT and NTRK-like family, member 3)
- Sptb (spectrin beta, erythrocytic)
- Tmem126a (transmembrane protein 126A)
- Ugdh (UDP-glucose dehydrogenase)
- Zfp428 (zinc finger protein 428)

Down-regulated or lower (12):
- Gabra1 (gamma-aminobutyric acid type A receptor subunit alpha 1)
- Dab1 (disabled 1)
- St6galnac5 (ST6 (alpha-N-acetyl-neuraminyl-2,3-beta-galactosyl-1,3)-N-acetylgalactosaminide alpha-2,6-sialyltransferase 5)
- Elmod1 (ELMO/CED-12 domain containing 1)
- Nell2 (NEL-like 2)
- Baiap2 (brain-specific angiogenesis inhibitor 1-associated protein 2)
- Csmd3 (CUB and Sushi multiple domains 3)
- Sez6l (seizure related 6 homolog like)
- Gabrb2 (gamma-aminobutyric acid type A receptor subunit beta 2)
- Kcnj3 (potassium inwardly-rectifying channel, subfamily J, member 3)
- Rprml (reprimo-like)
- Lrrc4c (leucine rich repeat containing 4C)

Gene list: Mouse 94 Sst
